Set: Gap junction trafficking and regulation
Species: Homo sapiens
Database: Harmonizome dataset Reactome Pathways 2014
Link: http://www.reactome.org/PathwayBrowser/#/R-HSA-157858
Set type: pathway

Genes (30):
AP2M1 CLTA CLTB CLTC CLTCL1 DAB2 DNM1 DNM2 GJA1 GJA10 GJA3 GJA4 GJA5 GJA8 GJA9 GJB1 GJB2 GJB3 GJB4 GJB5 GJB6 GJB7 GJC1 GJC2 GJD2
GJD3 GJD4 MYO6 SRC TJP1
